mitochondrial DNA metabolic process
Rattus norvegicus, Gene Ontology annotations

The chemical reactions and pathways involving mitochondrial DNA.

Identifier: GO:0032042
Synonyms: mitochondrial DNA metabolism; mtDNA metabolic process; mtDNA metabolism
Parent terms: is a DNA metabolic process
Child terms with annotated genes: mitochondrial DNA replication (11); mitochondrial DNA catabolic process (1); mitochondrial DNA repair (7)
Aspect: biological process
Evidence codes: IEA electronic annotation; ISO sequence orthology

Genes annotated directly (2):
- Mtnap1 (mitochondrial nucleoid associated protein 1): involved in, ISO
- Top3a (DNA topoisomerase III alpha): involved in, IEA; ISO

Genes annotated directly: acts upstream of or within, ISO (5):
Parp1, Cfh, Sesn2, Tk2, Polg2

Further genes annotated to more specific terms (14):
Chchd4, Dnaja3, Endog, Lig3, Mgme1, Neurl4, Polg, Primpol, Rnaseh1, Rrm1, Rrm2b, Ssbp1, Tp53, Twnk
